GO term: axon development
Species: Caenorhabditis elegans
Database: Gene Ontology annotations
Description: The progression of an axon over time. Covers axonogenesis (de novo generation of an axon) and axon regeneration (regrowth), as well as processes pertaining to the progression of the axon over time (fasciculation and defasciculation).
Identifier: GO:0061564
Parent terms: is a neuron projection development
Child terms with annotated genes: axonogenesis (126); axonal fasciculation (10); axonal defasciculation (1); axon regeneration (11)
Aspect: biological process
Evidence codes: IBA biological aspect of ancestor; IEA electronic annotation; IMP mutant phenotype

Genes annotated directly (5):
- epi-1 (Laminin-like protein epi-1): involved in, IEA
- ngn-1 (Helix-loop-helix protein ngn-1): involved in, IMP PMID:32273286; IBA
- svh-2 (Tyrosine-protein kinase receptor svh-2): involved in, IEA
- unc-42 (Homeobox protein unc-42): involved in, IMP PMID:11222641
- Y47G6A.5 (Tyrosine-protein kinase): involved in, IEA

Genes annotated directly: involved in, IBA (6):
lin-32, hlh-16, hlh-32, hlh-31, cnd-1, hlh-17

Further genes annotated to more specific terms (136):
vab-1 C33F10.8 mlk-1 C34F6.10 enu-3.6 svh-1 unc-33 lin-18 rpm-1 clec-38 lrk-1 T07F12.4 Y39A3A.4 smp-2 enu-3.2 rack-1 dgn-1 cdka-1 bug-1 kal-1 Y71H2AM.12 fln-1 ttx-3 pmk-3 sop-2
sut-6 spas-1 slt-1 pink-1 R06F6.8 rac-2 unc-76 gex-2 pak-1 mab-20 ptp-3 rig-3 cdh-12 fax-1 lam-2 crml-1 ten-1 zfr-1 gex-3 unc-39 unc-129 klc-2 efn-4 spon-1 maph-1.3
rin-1 lin-11 ceh-17 zag-1 plx-2 cdh-5 ced-10 efn-3 unc-40 hmr-1 sor-3 cdh-4 unc-30 mig-15 pxn-2 mig-2 cwn-2 maph-1.1 dmd-3 apl-1 ddr-1 pry-1 max-2 ast-1 cdh-1
vab-8 ncam-1 cebp-1 F20H11.4 M04G7.2 lim-6 smp-1 cle-1 cam-1 Y48G9A.9 col-99 syg-1 ina-1 cdh-8 madd-2 unc-53 zig-11 unc-3 Y71G12B.31 rig-6 enu-3.5 src-1 T28F4.3 unc-130 mkk-4
madd-4 zig-3 zig-1 rhgf-1 ddr-2 nid-1 sax-3 ZK616.65 fmi-1 fkh-9 unc-5 dgn-2 unc-44 alfa-1 mup-2 unc-51 enu-3.1 syg-2 mig-10 Y105C5A.24 dlk-1 egl-46 dep-1 wve-1 efn-2
sad-1 lam-1 wrk-1 unc-6 mau-2 enu-3.3 maph-1.2 axl-1 lim-7 cdk-5 seu-1
